heart formation
Homo sapiens, Gene Ontology annotations

The developmental process pertaining to the initial formation of the heart from unspecified parts. This process begins with the specific processes that contribute to the appearance of the heart field and the arrival of cardiac neural crest to the heart region. The process ends when the structural rudiment is recognizable.

Identifier: GO:0060914
Parent terms: is a animal organ formation; part of heart morphogenesis
Child terms with annotated genes: heart field specification (8); cell migration involved in heart formation (2)
Aspect: biological process
Evidence codes: IDA direct assay; IEA electronic annotation; IMP mutant phenotype; ISS sequence or structural similarity; TAS traceable author statement

Genes annotated directly (4):
- LEMD2 (LEM domain nuclear envelope protein 2): involved in, IEA
- RBM20 (RNA binding motif protein 20): involved in, IMP PMID:22466703; IMP PMID:26604136; IMP PMID:27496873; IDA PMID:30948719; 3 more
- EMP2 (epithelial membrane protein 2): involved in, ISS; IEA
- SOX17 (SRY-box transcription factor 17): involved in, TAS PMID:19736317

Further genes annotated to more specific terms (9):
BMP4 FOLR1 FOXH1 ISL1 LRP2 MEF2C MESP1 WNT11 WNT5A
